Organism: Xenopus laevis
Source: Xenbase phenotype annotations

Genes whose perturbation gives this phenotype (2):
- raf1.L (Raf-1 proto-oncogene, serine/threonine kinase L homeolog): mRNA injection PMID:37066513
- raf1.S (Raf-1 proto-oncogene, serine/threonine kinase S homeolog): mRNA injection PMID:37066513

Phenotype: abnormal tail bud morphology
Any unspecified morphological anomaly of the tail bud, such as, for example, abnormal shape or colour.
Identifier: XPO:0102390
Synonyms: abnormal morphology of tail bud
